Transcription factor: NR1D1 (nuclear receptor subfamily 1 group D member 1)
Species: Homo sapiens
Database: DoRothEA, low-confidence levels D and E
Confidence scale: A (highest, curated) to E (lowest, predicted from motifs or co-expression)

Confidence E, negative mode of regulation (1):
- BMAL1 (basic helix-loop-helix ARNT like 1)

Confidence E, positive mode of regulation (449):
ABCA2, ABCA7, ABCC8, ABCG1, ACP5, ADGRB1, ADORA2A, ADTRP, AEBP1, AGO1, AKNA, ALDH1A2, ALDH1L1, ALDH3B1, ALG9, AMOT, ANAPC16, ANGPTL6, ANKRD49, ANO9, AOC1, APOA2, ARHGEF10L, ARHGEF16, ARHGEF4,
ARL6IP6, ARPC1B, ARPIN, ARPIN-AP3S2, ARTN, ASB6, ASGR2, ATF3, ATG5, ATP10D, ATP1B2, ATP2A1, AURKB, AVP, B3GALNT1, BCAR3, BEGAIN, BHLHE40, BHLHE41, BICD1, BTBD1, C1QL4, C1R, C3, CACNA1S,
CACNB3, CALM1, CASQ1, CASQ2, CBFA2T3, CBS, CCDC12, CCL14, CCNJ, CCNL2, CD300LD, CD300LG, CD6, CDH5, CDK2AP1, CELSR3, CFAP65, CFAP68, CHAC1, CHAC2, CHCT1, CHD2, CHST5, CIART, CLCN1,
CLDN4, CLEC16A, CLEC2B, CLIP2, CLMB, CLSTN3, COBLL1, COL6A1, COL9A3, CRB2, CROCC, CRTC2, CRY2, CSDE1, CSNK1D, CTDNEP1, CWH43, CXCL1, CYP27C1, CYP2D7, D2HGDH, DBP, DDIT3, DDX39B, DEPP1,
DHRS3, DNMT3B, DOCK1, DOCK9, DOK3, DPAGT1, DPEP2, DPYSL2, DRC5, DUS1L, DVL2, DYNLRB2, DYRK4, ECE2, EDN2, EEF1D, EGFL8, EHMT2, ELMO3, ELP5, ENGASE, EXOC2, F13A1, F8, FAM193B,
FASTKD5, FBF1, FBXW12, FDXACB1, FGD3, FOXH1, FOXJ2, FOXN3, FRMD3, FUNDC2, FXR1, FXYD5, G6PC1, GABRB2, GALE, GALNT7, GATA4, GATAD2B, GCK, GDF10, GDF15, GIPR, GJC2, GLB1L, GLI1,
GNB5, GOLGA7B, GPATCH2L, GPC1, GPR155, GPR160, GPR68, GPSM1, GPT, GRB14, GRIN2A, GRIN2C, GSDMA, GTF2F1, GTSE1, GYG2, H1-10, HCRTR1, HDDC2, HEMGN, HES1, HIC2, HIRIP3, HMGCR, HOMER3,
HOMEZ, HOXD11, HRH2, HSFX2, HSPA4L, HSPA8, IFT122, IGF1, IGLL1, IGLL5, IGSF21, IGSF9, IKZF1, IL10, IL4R, ILDR2, INO80E, INPP5B, INPP5J, INTS14, ITGB2, JAKMIP1, JAKMIP2, JOSD2, KBTBD8,
KCNE3, KCTD14, KIAA2012, KIF21B, KIF5B, KIFC3, KLHDC4, KLHL3, KLHL30, KRT19, KRT72, KRT82, KRTAP4-3, LAG3, LAMA4, LBX1, LCMT2, LDHA, LDLRAD4, LEP, LMTK1, LOXHD1, LPAR3, LRRC3, LRRC31,
LSMEM2, LTB, LTBP3, LZTS2, MAD2L2, MAEL, MAGEE2, MAGOH, MAP7D1, MAPK11, MAPK8, MAPRE3, MARCHF7, MAU2, MBTD1, MDGA1, ME1, MEGF8, MEIS3, MICA, MLEC, MOB3C, MT1A, MT1F, MT2A,
MYBBP1A, MYBPH, MYLK, MYO15A, NAB2, NADK, NAT1, NCLN, NDRG2, NEU2, NHERF4, NHLH1, NISCH, NKPD1, NOD2, NR1D2, NRGN, NT5DC1, ODAD1, OPA3, OR6B3, OR6Q1, ORAI2, OSGEPL1, OSM,
P3H3, PALM, PAOX, PAX5, PBX1, PDE2A, PDE4A, PEPD, PER3, PEX14, PF4V1, PFAS, PGC, PHLPP2, PHOX2B, PIAS4, PIM1, PKHD1, PLEKHG6, PLPP5, PLXDC1, PLXNC1, PNMA2, POLR2K, POP1,
POU5F2, PPFIA3, PPIE, PPIP5K1, PPP1R15A, PPP1R16B, PPP1R3B, PRAME, PRKD2, PRLR, PRPF40A, PRR5, PRXL2A, PSEN2, PSMC3IP, PTP4A2, PTPA, PTPRG, PVALEF, RAD21L1, RADIL, RAET1E, RAMAC, RAPGEF3, RASGEF1A,
RASIP1, RD3, RETREG3, RFX1, RGS12, RGS7, RIDA, RIMS2, RIN1, RNF213, RPP38, RRBP1, RTN4R, RUSC2, S100A1, S100A13, SAMD13, SAMD14, SCN7A, SCRN1, SCYL1, SCYL3, SELENOK, SEMA4A, SEPTIN8,
SEPTIN9, SERPINA2, SHANK1, SHMT2, SIGLEC1, SLAMF9, SLC10A3, SLC12A9, SLC24A1, SLC25A44, SLC25A47, SLC26A5, SLC2A10, SLC41A1, SLC43A3, SLC5A4, SLC7A5, SMARCAL1, SMTN, SNX9, SOX10, SP2, SPA17, SPHK2, SPRING1,
SRGAP3, SRMS, ST3GAL4, STK32C, STXBP2, SUN5, SYNDIG1L, SYNPO, SYTL4, TAGAP, TAP2, TARS3, TBC1D10C, TBC1D14, TCEA2, TCF7, TEDC2, TEF, TFR2, TGM1, THRA, TIE1, TLR4, TM9SF1, TMEM185B,
TMEM231, TMEM270, TMEM45B, TMEM95, TNFRSF6B, TNFSF4, TNK2, TNS2, TOR4A, TPPP3, TRMT10C, TRPV1, TSPAN32, TSPAN8, TST, TTC39C, TTI2, TTPAL, TTYH2, TUBB1, TUBGCP6, UBR4, UBR5, UBXN6, UTP18,
VASP, VILL, VMP1, VSIG8, VSTM2L, WBP2, WDR26, WNT1, WNT9B, WWTR1, ZBTB43, ZBTB44, ZBTB48, ZDHHC11, ZMAT1, ZNF236, ZNF253, ZNF385A, ZNF395, ZNF444, ZNF469, ZNF488, ZNF532, ZNF843
